muscle tissue development (GO:0060537)
Mus musculus, miEAA, GO Annotations indirect mature

microRNAs (2):
mmu-miR-124-3p mmu-miR-149-5p
